lansoprazole CTD 00007481
Homo sapiens, Enrichr library DSigDB

Set type: genes related to a drug: targets, kinase assay hits, perturbation signatures and literature links
Resource: http://tanlab.ucdenver.edu/DSigDB/DSigDBv1.0/

Genes (47):
CYP1B1, GSTP1, VDR, KDM4E, NR1H2, AHR, CXCL8, TDP1, CYP2C18, MAPT, SLC22A2, NFE2L2, CYP3A5, MCL1, RAB9A, GAST, PPARG, CYP2D6, POMC, TGFA, CYP1A1, CYP2C8, ABCB1, BAZ2B, PLK1,
APOE, CGB3, NR1H3, HMOX1, GFER, CYP3A4, EHMT2, NPC1, FGF2, RGS4, CYP1A2, PHOSPHO1, IFNG, FGF21, CASP3, ABCA1, PRMT1, EGFR, CYP2C19, ALOX15, TNF, CYP2C9
